H3K79me2_myocyte_mm9_1 (part 1 of 2)
Mus musculus (genes given as human orthologs), Harmonizome dataset ENCODE Histone Modification Site Profiles

Set type: histone modification site profile
Association: gene-histone modification site profile associations by modification of histone near gene in cell line
Measurement: histone DNA-binding by ChIP-seq

Genes (4416):
AAAS AAGAB AAK1 AAMP AAR2 AARS1 AASDHPPT AATF ABCC1 ABCC5 ABCD4 ABCF1 ABCF3 ABHD10 ABHD13 ABHD16A ABHD17A ABHD17B ABHD17C ABHD4 ABL2 ABRAXAS2 ACACA ACAD10 ACAD11
ACAD9 ACADL ACAP2 ACAP3 ACAT1 ACBD4 ACBD6 ACIN1 ACO1 ACO2 ACOT7 ACOT8 ACOT9 ACOX1 ACP1 ACSL4 ACTA2 ACTB ACTG1 ACTL6A ACTMAP ACTN1 ACTR10 ACTR1A ACTR1B
ACTR2 ACTR3 ACTR6 ACTR8 ACVR1 ACYP1 ADAM10 ADAM17 ADAM19 ADAM9 ADAMTS6 ADAR ADAT1 ADAT2 ADAT3 ADCK1 ADCY6 ADD1 ADGRL3 ADH5 ADHFE1 ADK ADPRH ADPRM ADPRS
ADRM1 ADSL AEBP2 AEN AFAP1 AFF4 AFG1L AFG2B AFG3L1P AFG3L2 AGA AGAP1 AGAP3 AGFG2 AGGF1 AGO3 AGPAT1 AGPAT3 AGPAT5 AGPS AGTPBP1 AHSA1 AHSA2P AIFM1 AIM2
AIMP1 AIMP2 AIP AIRIM AJUBA AK2 AKAP1 AKAP11 AKAP13 AKAP8 AKAP8L AKAP9 AKIRIN1 AKIRIN2 AKR1A1 AKR1B1 ALAS1 ALDH18A1 ALDH1L2 ALDH7A1 ALG10B ALG11 ALG12 ALG14 ALG2
ALG3 ALG5 ALG8 ALKBH1 ALKBH3 ALKBH4 ALKBH8 ALMS1 ALS2 ALYREF AMBRA1 AMMECR1L AMN1 ANAPC1 ANAPC11 ANAPC13 ANAPC16 ANAPC2 ANAPC4 ANAPC5 ANAPC7 ANKFY1 ANKH ANKIB1 ANKLE2
ANKRA2 ANKRD1 ANKRD10 ANKRD11 ANKRD12 ANKRD13C ANKRD16 ANKRD17 ANKRD28 ANKRD33B ANKRD40 ANKRD42 ANKRD50 ANKRD52 ANKRD54 ANKS3 ANKZF1 ANLN ANP32E ANXA11 ANXA2 ANXA3 ANXA5 ANXA6 AP1AR
AP1M1 AP1S1 AP2A1 AP2A2 AP2M1 AP2S1 AP3B1 AP3M1 AP3S1 AP4E1 AP4M1 AP4S1 AP5M1 APBA3 APBB3 APEX1 APEX2 APH1A API5 APIP APP APPBP2 APPL1 APRT APTX
AQR AREL1 ARF3 ARF4 ARFGAP1 ARFGAP2 ARFGAP3 ARFGEF1 ARFGEF2 ARFIP2 ARHGAP1 ARHGAP10 ARHGAP12 ARHGAP17 ARHGAP21 ARHGAP42 ARHGAP5 ARHGDIA ARHGEF12 ARHGEF18 ARHGEF2 ARID5B ARIH2 ARK2N ARL1
ARL14EP ARL15 ARL16 ARL4A ARL4C ARL5B ARL6IP1 ARL8A ARMC1 ARMC8 ARMH3 ARNT ARPC1A ARPC3 ARPC4 ARPC5 ARPC5L ARPP19 ARRDC3 ARSK ARV1 ASB3 ASB7 ASCC1 ASCC2
ASH1L ASPH ASXL2 ATAD1 ATAD2 ATAD2B ATAD3A ATF2 ATF3 ATF4 ATF5 ATF6 ATG101 ATG12 ATG14 ATG2B ATG3 ATG4B ATG4D ATG5 ATG9A ATIC ATL3 ATM ATP13A1
ATP1B3 ATP2A2 ATP5F1A ATP5F1B ATP5F1C ATP5F1D ATP5F1E ATP5IF1 ATP5MC1 ATP5MC2 ATP5MC3 ATP5ME ATP5MG ATP5MJ ATP5MK ATP5PB ATP5PD ATP5PF ATP5PO ATP6AP2 ATP6V0A1 ATP6V0A2 ATP6V0C ATP6V0E1 ATP6V1A
ATP6V1B2 ATP6V1C1 ATP6V1D ATP6V1E1 ATP6V1G2 ATP6V1H ATP7A ATP7B ATP8B2 ATP9B ATPAF2 ATRIP ATRN ATRX ATXN1L ATXN7L1 ATXN7L3B AUP1 AURKA AURKAIP1 AURKB AVL9 AVPI1 AXIN1 AXL
AZI2 B2M B3GALNT2 B3GALT6 B3GAT3 B4GALT5 BACC1 BACE1 BACH1 BAG1 BAG2 BAG3 BAG4 BAG5 BAHCC1 BAK1 BANF1 BAP1 BARD1 BASP1 BAX BBIP1 BCAS2 BCAT1 BCCIP
BCL2L13 BCL2L2 BCL7B BCLAF1 BCS1L BDP1 BECN1 BEND3 BET1 BET1L BFAR BGN BHLHE40 BHLHE41 BIN1 BKGD BLCAP BLOC1S1 BLOC1S4 BLTP2 BLTP3B BLZF1 BMAL1 BMI1 BMPR1A
BMPR2 BMS1 BNC2 BNIP3 BNIP3L BOP1 BORA BORCS6 BORCS8 BPNT1 BPTF BRAP BRD10 BRD2 BRD4 BRD8 BRF1 BRICD5 BRIX1 BRME1 BRMS1 BRPF1 BSDC1 BSG BTAF1
BTBD10 BTBD2 BTBD7 BTBD9 BTF3 BTF3L4 BTG1 BTG2 BTG3 BUB1B BUD31 BYSL BZW1 BZW2 C11orf24 C11orf58 C11orf68 C11orf71 C12orf60 C12orf71 C14orf119 C15orf61 C16orf54 C18orf32 C18orf54
C19orf25 C19orf47 C19orf53 C1orf159 C1orf174 C1orf52 C1QBP C1QTNF6 C22orf23 C2orf42 C2orf68 C3orf38 C5orf15 C5orf22 C5orf24 C5orf34 C5orf52 C6orf47 C6orf89 C8G C8orf33 C9orf85 CA13 CAAP1 CABIN1
CACFD1 CACNA2D1 CACNG1 CACTIN CACYBP CAD CADM1 CAGE1 CALCRL CALM3 CALR CALU CAMK2D CAMK2G CAMLG CAND1 CANT1 CAPN10 CAPN2 CAPN7 CAPZA1 CARF CARM1 CASC3 CASP2
CASP3 CASP8 CASP8AP2 CAST CATSPER2 CATSPERD CAVIN4 CBFA2T2 CBFB CBL CBLB CBLL1 CBX4 CBX5 CBX6 CC2D1A CCAR2 CCDC117 CCDC12 CCDC127 CCDC134 CCDC137 CCDC141 CCDC157 CCDC174
CCDC18 CCDC186 CCDC191 CCDC25 CCDC34 CCDC43 CCDC47 CCDC50 CCDC51 CCDC59 CCDC71 CCDC71L CCDC77 CCDC86 CCDC88A CCDC9 CCDC92 CCDC97 CCL25 CCN1 CCNA2 CCNB1 CCNC CCNF CCNG1
CCNK CCNL2 CCNT1 CCNYL1 CCSER2 CCT6A CCT6B CCT8 CCZ1 CD2AP CD2BP2 CD44 CD47 CD63 CD80 CD81 CD9 CDADC1 CDAN1 CDC123 CDC16 CDC23 CDC25A CDC25B CDC25C
CDC26 CDC40 CDC42EP3 CDC42SE1 CDC45 CDC50A CDC5L CDC73 CDCA2 CDCA4 CDCA5 CDCA7 CDCA8 CDH2 CDIPT CDK1 CDK11B CDK12 CDK16 CDK17 CDK2 CDK2AP1 CDK4 CDK6 CDK7
CDK9 CDKAL1 CDKN1A CDKN1B CDKN2AIP CDKN2C CDNF CDON CDS2 CEBPZ CEMIP2 CENPA CENPB CENPC CENPE CENPF CENPK CENPL CENPO CENPP CENPW CEP104 CEP120 CEP170 CEP192
CEP20 CEP295 CEP295NL CEP350 CEP55 CEP63 CEP76 CEP83 CEP85 CEP95 CEPT1 CERS2 CERS5 CERT1 CETN2 CETN3 CFAP119 CFAP20 CFAP57 CFDP1 CFL2 CFLAR CGGBP1 CGRRF1 CHAC1
CHAC2 CHAF1A CHAMP1 CHCHD1 CHCHD2 CHCHD3 CHCHD4 CHD1 CHD2 CHD8 CHERP CHFR CHID1 CHKA CHKB CHM CHMP1A CHMP1B CHMP2A CHMP2B CHMP4B CHMP5 CHMP6 CHMP7 CHORDC1
CHPF2 CHRND CHST11 CHSY1 CHTF8 CHUK CIAO1 CIAO2A CIAO2B CIAPIN1 CIC CINP CIP2A CIRBP CIRSR CISD1 CISD2 CIT CKAP2 CKAP2L CKAP5 CKS1B CLASP2 CLASRP CLCC1
CLCN3 CLCN6 CLCN7 CLDN12 CLDN25 CLEC2D CLHC1 CLIC1 CLK1 CLK2 CLK4 CLNS1A CLP1 CLPB CLPP CLPTM1 CLPTM1L CLPX CMAS CMIP CNEP1R1 CNIH1 CNN2 CNNM4 CNOT10
CNOT11 CNOT12 CNOT4 CNOT7 CNOT8 CNOT9 CNPY2 CNPY4 CNST CNTROB COA5 COA7 COA8 COG2 COG8 COL18A1 COL1A2 COL3A1 COL5A2 COL5A3 COL6A3 COMMD1 COMMD2 COMMD3 COMMD5
COMMD6 COMMD7 COMT COPA COPB1 COPB2 COPE COPG1 COPS3 COPS4 COPS5 COPS6 COPS7A COPS7B COPS8 COPS9 COPZ1 COQ4 COQ5 COQ6 COQ9 CORO1B COX10 COX11 COX14
COX17 COX19 COX20 COX4I1 COX5B COX6A1 COX6B1 COX7A2 COX7B COX7C COX8A COXFA4 CPEB4 CPLANE1 CPNE1 CPOX CPPED1 CPSF1 CPSF2 CPSF3 CPSF4 CPSF7 CPTP CR1L CRAMP1
CRBN CRCP CREB3 CREB3L1 CREBBP CREBZF CRELD2 CRIP1 CRIP2 CRIPT CRLF3 CRLS1 CRNKL1 CRTC1 CRTC2 CRYZL1 CSDE1 CSE1L CSGALNACT1 CSGALNACT2 CSNK1E CSNK2A2 CSNK2B CSPP1 CSRP1
CSRP2 CST3 CSTF1 CSTF2T CSTF3 CTC1 CTDNEP1 CTDSP1 CTDSPL2 CTH CTNNA1 CTNNBL1 CTR9 CTSD CTSL CTSZ CTTNBP2NL CTU2 CUL2 CUTA CUX1 CWC15 CWC22 CWC25 CWC27
CWF19L1 CWF19L2 CYB561A3 CYB5B CYB5D1 CYB5D2 CYB5R3 CYC1 CYCS CYFIP1 CYP20A1 CYTH1 CYTH2 CYTH3 DAAM1 DAD1 DAGLA DANCR DAP3 DAPK3 DARS1 DARS2 DAZAP1 DAZAP2 DBF4
DBN1 DBR1 DCAF1 DCAF12 DCAF13 DCAF15 DCAF8 DCAKD DCK DCLRE1A DCP1A DCP2 DCTN1 DCTN2 DCTN4 DCTN5 DCUN1D3 DCUN1D5 DDA1 DDHD1 DDI2 DDIT3 DDIT4 DDOST DDR2
DDX1 DDX10 DDX11 DDX18 DDX19A DDX20 DDX23 DDX27 DDX31 DDX46 DDX47 DDX49 DDX5 DDX50 DDX51 DDX52 DDX54 DDX56 DEDD DEGS1 DELE1 DENND10 DENND2B DENND5A DENND6A
DENR DEPDC1 DERL2 DES DESI1 DESI2 DFFB DGCR2 DGKD DGKE DGKZ DHCR7 DHDDS DHRS1 DHX16 DHX29 DHX30 DHX33 DHX35 DHX36 DHX37 DHX38 DHX57 DHX8 DIAPH3
DIDO1 DIMT1 DIP2A DIPK2A DLD DLG1 DLG4 DLST DLX3 DMWD DNAAF10 DNAAF19 DNAAF2 DNAAF9 DNAJA1 DNAJA3 DNAJB1 DNAJB11 DNAJB2 DNAJB4 DNAJB9 DNAJC1 DNAJC10 DNAJC11 DNAJC14
DNAJC15 DNAJC17 DNAJC18 DNAJC2 DNAJC21 DNAJC25 DNAJC3 DNAJC5 DNAJC8 DNAJC9 DNAL1 DNAL4 DNASE1L1 DNM1L DNTTIP1 DNTTIP2 DOCK5 DOHH DOK1 DOLK DPF2 DPH3 DPM1 DPM2 DPP3
DPP8 DPP9 DPY19L4 DPYSL3 DR1 DRAM2 DRAP1 DRC10 DRC9 DRG1 DRG2 DROSHA DSE DSN1 DSTYK DUS1L DUSP1 DUSP11 DUSP16 DUSP18 DUSP3 DUSP4 DUSP5 DUSP7 DVL2
DVL3 DYNAP DYNC1H1 DYNC1I2 DYNC1LI1 DYNLL1 DYNLRB1 DZANK1 DZIP1L DZIP3 E2F1 E2F2 E2F4 E2F6 E2F8 E4F1 EAF1 EAF2 EARS2 EBAG9 EBF1 EBNA1BP2 ECD ECE1 ECE2
ECI1 ECT2 EDC3 EDC4 EDEM1 EDEM3 EDF1 EDIL3 EEF1A1 EEF1B2 EEF1E1 EEF1G EEF2 EFCAB14 EFCAB7 EFEMP2 EFL1 EFNA5 EFNB2 EFTUD2 EGLN1 EGLN3 EGR1 EGR2 EHBP1L1
EHD1 EHD2 EHD4 EHMT1 EI24 EIF1 EIF1AD EIF1AX EIF2A EIF2AK1 EIF2AK4 EIF2B1 EIF2B2 EIF2B3 EIF2B4 EIF2S1 EIF2S2 EIF2S3 EIF3C EIF3D EIF3E EIF3F EIF3G EIF3H EIF3I
EIF3J EIF3K EIF3L EIF3M EIF4A2 EIF4A3 EIF4ENIF1 EIF4G3 EIF4H EIF5 EIF5B EIF6 ELAVL1 ELK3 ELK4 ELL ELOA ELOB ELOVL1 ELOVL5 ELP1 ELP2 ELP3 ELP5 EMC1
EMC2 EMC3 EMC4 EMC6 EMC7 EMC8 EMD EMG1 EML4 EMP1 EMP3 EMSY ENC1 ENDOV ENO1 ENO3 ENOPH1 ENSA ENTR1 EP300 EPC2 EPHB3 EPHB4 EPN1 ERC1
ERCC2 ERCC3 ERCC4 ERCC6 EREG ERG28 ERGIC1 ERGIC2 ERH ERI1 ERI3 ERLEC1 ERLIN1 ERP29 ERP44 ESD ESS2 ESYT1 ETF1 ETFA ETFB ETNK1 ETS1 ETV3 ETV6
EVL EXOC1 EXOC2 EXOC4 EXOC5 EXOC6B EXOC8 EXOG EXOSC1 EXOSC3 EXOSC4 EXOSC7 EXOSC8 EXTL2 EXTL3 EYA1 EYA3 EYA4 EZR F3 FADS3 FAF1 FAF2 FAM107B FAM110A
FAM114A2 FAM117A FAM117B FAM120A FAM120AOS FAM135A FAM13B FAM149B1 FAM161B FAM162A FAM168A FAM193B FAM204A FAM220A FAM222B FAM32A FAM76B FAM89B FANCD2 FANCF FARS2 FARSA FARSB FASTK FASTKD3
FASTKD4 FASTKD5 FAU FBF1 FBH1 FBLN2 FBN1 FBRSL1 FBXL12 FBXL14 FBXL18 FBXL9P FBXO22 FBXO3 FBXO30 FBXO36 FBXO38 FBXO42 FBXO45 FBXO5 FBXW11 FBXW2 FBXW4 FBXW5 FBXW8
FCF1 FCHO2 FDPS FECH FEN1 FGD6 FGFR1 FGFR1OP2 FHIP1B FHIP2A FHL3 FHOD1 FIBP FIGNL1 FIRRM FIS1 FKBP10 FKBP15 FKBP2 FKBP4 FKBP8 FLCN FLNA FLNB FLNC
FLOT1 FMNL3 FN1 FN3KRP FNBP4 FNDC3B FNIP2 FNTA FNTB FOSL2 FOXJ3 FOXK1 FOXM1 FOXP4 FOXRED1 FOXS1 FPGT FRMD8 FSAF1 FSCN1 FSTL1 FTL FTSJ1 FTSJ3 FUBP1
FUNDC2 FYCO1 FYRD1 FZD2 FZD3 FZD7 FZR1 G2E3 G6PD GABARAP GABARAPL1 GABPA GABPB1 GADD45A GADD45B GADD45G GALNT1 GALNT10 GALNT2 GANAB GANC GAPDH GAR1 GAS5 GATA4
GATAD1 GATAD2A GATAD2B GATC GBF1 GCAT GCC1 GCLC GCLM GCN1 GCNT4 GDI1 GEMIN7 GET1 GET3 GFM1 GFM2 GFUS GGA1 GGA2 GGA3 GHITM GID4 GID8 GIGYF2
GINS3 GIPC1 GIT1 GIT2 GLA GLB1 GLB1L GLG1 GLIS2 GLMP GLOD4 GLRX GLRX3 GLRX5 GLT8D1 GLUD1 GLYR1 GMCL1 GMEB2 GMFB GMNN GMPR2 GNA11 GNA12 GNAI2
GNAS-AS1 GNB1 GNB2 GNB4 GNG10 GNL1 GNL2 GNL3 GNPAT GNPNAT1 GNS GOLGA1 GOLGA2 GOLGA3 GOLGA4 GOLGA5 GOLGA7 GOLGB1 GOLIM4 GOLT1B GON7 GOPC GORAB GOSR1 GOSR2
GOT1 GPAA1 GPALPP1 GPANK1 GPATCH1 GPATCH2L GPATCH4 GPBP1 GPBP1L1 GPCPD1 GPKOW GPR107 GPS1 GPSM2 GPT2 GPX1 GPX4 GPX8 GRAMD1A GRB2 GRK2 GRK4 GRK6 GRPEL1 GRPEL2
GRSF1 GRWD1 GSAP GSK3A GSKIP GSN GSTCD GSTO1 GSTP1 GTF2A2 GTF2B GTF2E1 GTF2E2 GTF2F1 GTF2F2 GTF2H1 GTF2H3 GTF2H5 GTF2I GTF2IRD1 GTF2IRD2 GTF3C1 GTF3C4 GTPBP2 GTPBP4
GTPBP6 GTPBP8 GTSE1 GUCD1 GXYLT1 GYS1 H1-0 H2AC25 H2AJ H2AX H2AZ2 H2BC26 H3-3A H3-3B H3-5 HADHA HADHB HAPSTR1 HARS1 HARS2 HAS2 HAS2-AS1 HASPIN HAUS2 HAUS3
HAUS6 HAX1 HBEGF HBS1L HCFC1 HCFC1R1 HDAC1 HDAC3 HDAC4 HDGFL2 HDHD2 HDIP1 HEATR1 HEATR3 HEATR5A HEATR6 HEG1 HELQ HERC2 HERC4 HERPUD1 HES1 HEXA HEXIM1 HEYL
HGH1 HGS HIF1AN HIGD1A HIGD2A HIKESHI HINFP HINT1 HIPK1 HIRA HIRIP3 HLA-DMA HLX HMBS HMG20A HMGA2 HMGB2 HMGN1 HMGN2 HMGXB3 HMMR HMOX1 HNRNPA1 HNRNPA3 HNRNPC
HNRNPDL HNRNPH2 HNRNPK HNRNPUL2 HOMER1 HOTAIR HOXA1 HOXA11 HOXA11-AS HOXA6 HOXA7 HOXA9 HOXC10 HOXC6 HPF1 HPRT1 HPS5 HS1BP3 HS6ST1 HSF1 HSP90AA1 HSP90AB1 HSPA13 HSPA14 HSPA4
HSPA4L HSPA5 HSPA8 HSPBP1 HSPD1 HSPE1 HSPG2 HSPH1 HTRA2 HTT HYCC1 HYCC2 HYLS1 HYOU1 HYPK IBTK ID1 IDH2 IDH3A IDH3B IDH3G IDI1 IER2 IER3 IER3IP1
IER5 IFFO1 IFI16 IFITM2 IFITM3 IFNAR1 IFNAR2 IFNGR2 IFT20 IFT43 IFT46 IFT54 IFT74 IGF1R IGF2BP2 IGFBP5 IGHMBP2 IK IL17RA IL4I1 IL4R ILF2 ILF3 ILK ILRUN
IMP3 IMP4 IMPDH2 INAVA INCA1 ING4 INKA2 INO80D INO80E INPP5B INPP5E INPPL1 INSIG1 INTS11 INTS12 INTS13 INTS4 INTS5 INTS7 INVS IPO11 IPO5 IPO8 IQCH IQCK
IQGAP1 IREB2 IRF1 IRF2BP2 IRGM ISG20L2 ISY1 ITGA7 ITGAV ITGB1 ITGB1BP1 ITGB3 ITGB3BP ITGB5 ITGB8 ITPA ITPKC ITPR3 ITSN1 IVNS1ABP JAG1 JAG2 JAGN1 JARID2 JCAD
JDP2 JKAMP JMJD1C JMY JPH2 JPT2 JPX JUN JUNB JUP KANK2 KANSL1 KANSL2 KARS1 KAT14 KAT7 KATNAL1 KATNBL1 KATNIP KBTBD3 KBTBD4 KCNAB3 KCNK5 KCNN4 KCNQ1OT1
KCTD10 KCTD11 KCTD17 KCTD2 KCTD20 KDELR1 KDELR3 KDM1A KDM2A KDM3A KDM4A KDM4D KDM5A KDM5C KDM6A KDM6B KGD4 KHDC4 KHDRBS1 KHDRBS3 KHSRP KIAA0586 KIAA0930 KIAA1143 KIAA1191
KIAA2013 KIDINS220 KIF13B KIF14 KIF15 KIF18A KIF1C KIF20A KIF20B KIF22 KIF23 KIF24 KIF2C KIF3A KIF3B KIF4A KIF5B KIFC1 KIN KIRREL1 KISS1R KLC1 KLF10 KLF4 KLF6
KLF7 KLHDC10 KLHDC2 KLHDC3 KLHDC4 KLHDC8B KLHL11 KLHL21 KLHL22 KLHL26 KLHL28 KLHL40 KLHL41 KLHL42 KLHL9 KMT2A KMT2B KMT2C KMT5A KNOP1 KNTC1 KPNA2 KPNA6 KRAS KRCC1
KREMEN1 KRI1 KRIT1 KRR1 KRTCAP2 KTI12 KTN1 L3MBTL2 LAMA5 LAMB2 LAMC1 LAMP1 LAMP2 LAMTOR1 LAMTOR2 LAMTOR3 LAMTOR5 LARP4B LARS1 LASP1 LATS1 LBH LCLAT1 LCORL LDAH
LDB1 LDB3 LDHA LEMD2 LENG8 LEO1 LGALS1 LGALS3 LGMN LHFPL6 LIAS LIFR LIG3 LIG4 LIMK2 LIN37 LIN54 LIN7C LIN9 LINS1 LITAF LIX1L LLGL1 LLPH LMAN1
LMAN2 LMBRD1 LMBRD2 LMF2 LMNA LMNB1 LMNB2 LMO4 LNPK LNX2 LOC100129361 LOC102288414 LONP1 LONP2 LOXL3 LPAR6 LRCH1 LRCH3 LRIG2 LRP10 LRP12 LRP6 LRRC14 LRRC40 LRRC41
LRRC46 LRRC47 LRRC57 LRRC59 LRRIQ3 LRRTM2 LRSAM1 LRTOMT LRWD1 LSG1 LSM1 LSM10 LSM11 LSM12 LSM14A LSM14B LSM2 LSM3 LSM4 LSM5 LSM6 LSM7 LSS LTA4H LTAP1
LTBR LTN1 LTO1 LTV1 LUC7L LUC7L3 LYAR LYPLA1 LYPLA2 LYRM4 LYSET LYSMD3 LYST LZIC LZTR1 LZTS2 M6PR MACO1 MAD2L1 MAD2L1BP MAF1 MAFG MAFK MAGEB3 MAGOH
MAGOHB MAGT1 MAIP1 MAK16 MALAT1 MALSU1 MAN1B1 MAN2A1 MANBAL MANF MAP1LC3B MAP1S MAP2K1 MAP2K2 MAP2K3 MAP2K5 MAP2K7 MAP3K12 MAP3K4 MAP4 MAP4K1 MAP4K3 MAP4K4 MAPK1IP1L MAPK6
MAPK7 MAPK8 MAPK8IP3 MARCHF5 MARCHF7 MARCHF8 MARCKS MARF1 MARK3 MARK4 MARS1 MARVELD1 MAST3 MASTL MATCAP1 MAU2 MAX MAZ MBD1 MBD5 MBD6 MBIP MBNL2 MBTD1 MBTPS2
MCEE MCFD2 MCM10 MCM3 MCM6 MCM7 MCM8 MCPH1 MCRIP1 MCRS1 MCTS2 MCUR1 MDFIC MDH1 MDH2 MDM2 MDM4 MDN1 ME1 ME2 MEA1 MECP2 MECR MED1 MED10
MED13 MED15 MED17 MED18 MED19 MED20 MED21 MED22 MED23 MED24 MED25 MED28 MED29 MED30 MED4 MED6 MED7 MED8 MED9 MEIS2 MELK MEMO1 MEN1 MEPCE MET
METAP1 METTL14 METTL16 METTL18 METTL25 METTL25B METTL3 METTL6 MEX3A MEX3B MEX3D MFAP1 MFAP3 MFF MFN1 MFN2 MFSD11 MGA MGAT2 MGAT3 MGAT4B MICAL2 MICALL2 MICOS10 MICU2
MIDEAS MIEF1 MIGA2 MIIP MIMS1 MINDY3 MINPP1 MIOS MIPOL1 MIR103A1 MIR125A MIR130A MIR149 MIR150 MIR15A MIR15B MIR16-1 MIR16-2 MIR17 MIR17HG MIR188 MIR18A MIR196B MIR19A MIR20A
MIR21 MIR22 MIR22HG MIR23A MIR24-2 MIR26B MIR27A MIR2861 MIR301A MIR31 MIR345 MIR362 MIR3960 MIR423 MIR424 MIR484 MIR501 MIR503 MIR532 MIR92A1 MIR99B MIRLET7E MIRLET7I MIS18BP1 MITD1
MIX23 MKKS MKNK2 MKRN2 MLEC MLF2 MLKL MLLT1 MLLT11 MLX MMADHC MMD MMGT1 MMP11 MMS22L MNDA MOAP1 MOB1A MOB2 MOB3A MOB4 MOCS3 MOGS MON2 MORC2
MORC3 MORN1 MORN2 MOSMO MPHOSPH10 MPHOSPH6 MPHOSPH8 MPLKIP MPZ MRC2 MRE11 MRM3 MROH8 MRPL1 MRPL10 MRPL12 MRPL13 MRPL14 MRPL16 MRPL17 MRPL18 MRPL20 MRPL21 MRPL24 MRPL28
MRPL3 MRPL30 MRPL32 MRPL33 MRPL37 MRPL38 MRPL39 MRPL40 MRPL42 MRPL43 MRPL44 MRPL46 MRPL47 MRPL48 MRPL49 MRPL50 MRPL51 MRPL52 MRPL54 MRPL57 MRPL9 MRPS11 MRPS14 MRPS16 MRPS17
MRPS18A MRPS18B MRPS18C MRPS2 MRPS21 MRPS26 MRPS27 MRPS30 MRPS31 MRPS33 MRPS5 MRPS6 MRPS7 MRRF MRTFB MRTO4 MSANTD2 MSH6 MSI2 MSN MTA2 MTBP MTCH1 MTCH2 MTCL1
MTDH MTERF3 MTF1 MTF2 MTHFD1 MTHFD1L MTHFD2L MTHFR MTIF2 MTMR4 MTMR6 MTNAP1 MTOR MTPN MTR MTRES1 MTREX MTRR MTX2 MUS81 MUTYH MVD MVP MXRA7 MYBBP1A
MYC MYCBP MYCBP2 MYDGF MYF5 MYG1 MYL12B MYL6 MYLIP MYNN MYO19 MYO1C MYO1E MYO9A MYOF MYSM1 MZT1 N4BP1 N4BP2L2 NAA15 NAA16 NAA30 NAA35 NAA38 NAA50
NAA60 NAB2 NABP1 NACC1 NADSYN1 NAE1 NAIF1 NANP NANS NAPA NAPB NAPG NAT10 NAT8 NAXD NBAS NBEAL1 NBN NCAPD2 NCAPD3 NCAPG2 NCAPH NCAPH2 NCBP1 NCBP2
NCBP3 NCK2 NCKAP1 NCLN NCOA1 NCOA3 NCOR1 NCS1 NCSTN NDC1 NDE1 NDFIP2 NDOR1 NDST1 NDUFA10 NDUFA11 NDUFA12 NDUFA2 NDUFA3 NDUFA6 NDUFA7 NDUFAB1 NDUFAF4 NDUFAF6 NDUFAF7
